Organism: Candida albicans SC5314
Source: Gene Ontology annotations
Aspect: biological process
Evidence codes: IEA electronic annotation

Genes annotated directly: acts upstream of or within, IEA (4):
CAALFM_C207530CA, CDC28, MEC1, TEL1

GO term: positive regulation of initiation of premeiotic DNA replication
Any process that activates or increases the frequency, rate or extent of initiation of premeiotic DNA replication.
Identifier: GO:1904514
Synonyms: positive regulation of premeiotic DNA replication initiation; up regulation of initiation of premeiotic DNA replication; up regulation of premeiotic DNA replication initiation; up-regulation of initiation of premeiotic DNA replication; up-regulation of premeiotic DNA replication initiation; upregulation of initiation of premeiotic DNA replication
Parent terms: is a positive regulation of nuclear cell cycle DNA replication; is a positive regulation of DNA-templated DNA replication initiation; is a regulation of initiation of premeiotic DNA replication; is a positive regulation of reproductive process
Regulates: positively regulates meiotic DNA replication initiation
